# Zeb2 (zinc finger E-box binding homeobox 2)

Organism: Mus musculus
Source: DoRothEA
Confidence scale: A (highest, curated) to E (lowest, predicted from motifs or co-expression)

Confidence C, negative mode of regulation (52):
- Tbc1d5 (TBC1 domain family, member 5)
- Creb3l2 (cAMP responsive element binding protein 3-like 2)
- Nfia (nuclear factor I/A)
- Qki (quaking, KH domain containing RNA binding)
- Fyn (Fyn proto-oncogene, Src family tyrosine kinase)
- Dock11 (dedicator of cytokinesis 11)
- St3gal2 (ST3 beta-galactoside alpha-2,3-sialyltransferase 2)
- Mef2c (myocyte enhancer factor 2C)
- Map4 (microtubule-associated protein 4)
- Adgrb3 (adhesion G protein-coupled receptor B3)
- Scn9a (sodium channel, voltage-gated, type IX, alpha)
- Sertad2 (SERTA domain containing 2)
- Tbl1xr1 (Tbl1x/y related 1)
- Cped1 (cadherin-like and PC-esterase domain containing 1)
- Tcf4 (transcription factor 4)
- Qtman (queuosine-tRNA mannosyltransferase)
- Ikzf1 (IKAROS family zinc finger 1)
- Pik3cg (phosphatidylinositol-4,5-bisphosphate 3-kinase catalytic subunit gamma)
- Susd1 (sushi domain containing 1)
- Mbnl1 (muscleblind like splicing regulator 1)
- Sptbn1 (spectrin beta, non-erythrocytic 1)
- Nsmaf (neutral sphingomyelinase (N-SMase) activation associated factor)
- Creg1 (cellular repressor of E1A-stimulated genes 1)
- Ltbp1 (latent transforming growth factor beta binding protein 1)
- Itpr1 (inositol 1,4,5-trisphosphate receptor 1)
- Arhgef2 (Rho/Rac guanine nucleotide exchange factor 2)
- Lims1 (LIM and senescent cell antigen-like domains 1)
- Ltbp4 (latent transforming growth factor beta binding protein 4)
- Acvr1 (activin A receptor, type 1)
- Pip4k2a (phosphatidylinositol-5-phosphate 4-kinase, type II, alpha)
- Picalm (phosphatidylinositol binding clathrin assembly protein)
- Prkar2b (protein kinase, cAMP dependent regulatory, type II beta)
- Anxa4 (annexin A4)
- Dennd1a (DENN domain containing 1A)
- Zfpm2 (zinc finger protein, multitype 2)
- Hip1 (huntingtin interacting protein 1)
- Lhfpl2 (lipoma HMGIC fusion partner-like 2)
- Reln (reelin)
- Dmxl2 (Dmx-like 2)
- Asap1 (ArfGAP with SH3 domain, ankyrin repeat and PH domain1)
- Utrn (utrophin)
- Rab8b (RAB8B, member RAS oncogene family)
- Fndc3b (fibronectin type III domain containing 3B)
- Epb41l2 (erythrocyte membrane protein band 4.1 like 2)
- Sgms1 (sphingomyelin synthase 1)
- Atp2b4 (ATPase, Ca++ transporting, plasma membrane 4)
- Prkcb (protein kinase C, beta)
- Sox6 (SRY (sex determining region Y)-box 6)
- Cdh1 (cadherin 1)
- Rab31 (RAB31, member RAS oncogene family)
- Gab2 (growth factor receptor bound protein 2-associated protein 2)
- Meox2 (mesenchyme homeobox 2)

Confidence C, positive mode of regulation (1):
- Vim (vimentin)
